# tuberculosis

Organism: Rattus norvegicus
Source: Rat Genome Database disease ontology annotations
Evidence codes: HEP high-throughput expression pattern; ISO sequence orthology

A primary bacterial infectious disease that is located in lungs, located in lymph nodes, located in pericardium, located in brain, located in pleura or located in gastrointestinal tract, has material basis in Mycobacterium tuberculosis, which is transmitted by droplets released into the air when an infected person coughs or sneezes.

Genes annotated directly (61):
- Stat1 (signal transducer and activator of transcription 1): ISO PMID:17284226
- Tlr1 (toll-like receptor 1): susceptibility, ISO PMID:18091991
- Tlr4 (toll-like receptor 4): ISO PMID:12218133
- Cxcl9 (C-X-C motif chemokine ligand 9): ISO PMID:19281538
- Il12rb1 (interleukin 12 receptor subunit beta 1): severity, ISO PMID:17284226
- Has1 (hyaluronan synthase 1): ISO PMID:19876387
- Tnfsf8 (TNF superfamily member 8): ISO from CTD PMID:30202016
- Nfe2l2 (NFE2 like bZIP transcription factor 2): treatment, ISO PMID:31586142
- Tlr2 (toll-like receptor 2): ISO from ClinVar PMID:25741868 | susceptibility, ISO from OMIM
- Ifngr1 (interferon gamma receptor 1): ISO from OMIM; ISO from ClinVar PMID:10192386
- Cd209c (CD209c molecule): ISO PMID:18167547; ISO PMID:21454357
- Sp110 (SP110 nuclear body protein): ISO from OMIM; ISO from ClinVar PMID:25741868
- RT1-Db1 (RT1 class II, locus Db1): ISO PMID:17153701; ISO PMID:21251479 | susceptibility, ISO PMID:19030725
- Il22 (interleukin 22): ISO PMID:21767990
- Gc (vitamin D binding protein): ISO PMID:2432615
- Cish (cytokine inducible SH2-containing protein): susceptibility, ISO from OMIM
- Klrk1 (killer cell lectin like receptor K1): ISO PMID:16619285 | treatment, ISO PMID:23922903
- Slc11a1 (solute carrier family 11 member 1): ISO from GAD PMID:15118671; ISO from CTD PMID:16597321; ISO PMID:19863441; 1 more | susceptibility, ISO from OMIM
- Cd209d (CD209d molecule): ISO from ClinVar PMID:25741868 | susceptibility, ISO from OMIM
- Nrg1 (neuregulin 1): susceptibility, ISO PMID:25919455
- Cyp2c6 (cytochrome P450, family 2, subfamily C, polypeptide 6): treatment, ISO PMID:27393733
- Ager (advanced glycosylation end product-specific receptor): severity, ISO PMID:22698798
- Sting1 (stimulator of interferon response cGAMP interactor 1): ISO PMID:29791904
- Tnf (tumor necrosis factor): ISO PMID:20537163
- Cd8a (CD8 subunit alpha): ISO PMID:27553407 | susceptibility, ISO PMID:26725873
- RT1-CE15 (RT1 class I, locus CE15): susceptibility, ISO PMID:19030725
- Ccl4 (C-C motif chemokine ligand 4): severity, HEP PMID:31276515
- Ccl1 (C-C motif chemokine ligand 1): susceptibility, ISO PMID:19057661
- Cebpb (CCAAT/enhancer binding protein beta): ISO PMID:28558034
- Cd86 (CD86 molecule): ISO PMID:18292558
- Ripk3 (receptor-interacting serine-threonine kinase 3): exacerbates, ISO PMID:29892302
- Tnfrsf1b (TNF receptor superfamily member 1B): ISO PMID:17284226; ISO PMID:20007930
- Tlr6 (toll-like receptor 6): susceptibility, ISO PMID:18091991
- Cyp2b3 (cytochrome P450, family 2, subfamily b, polypeptide 3): treatment, ISO PMID:28389387; ISO PMID:30239753
- Il15 (interleukin 15): ISO PMID:16367949
- Adam17 (ADAM metallopeptidase domain 17): ISO from ClinVar PMID:25741868
- Chit1 (chitinase 1): ISO PMID:17693102
- Il27 (interleukin 27): ISO PMID:25511588 | exacerbates, ISO PMID:26282876
- Coro1a (coronin 1A): ISO from CTD PMID:16040207
- Il33 (interleukin 33): ISO PMID:25755791
- Btnl2 (butyrophilin-like 2): susceptibility, ISO PMID:20176143
- RT1-Ba (RT1 class II, locus Ba): ISO from CTD PMID:26829749
- Tirap (TIR domain containing adaptor protein): ISO from OMIM; ISO from CTD PMID:17322885; ISO from ClinVar PMID:25741868
- Pik3cg (phosphatidylinositol-4,5-bisphosphate 3-kinase, catalytic subunit gamma): ISO PMID:30514491
- Irgm (immunity-related GTPase M): ISO from OMIM
- RT1-Bb (RT1 class II, locus Bb): susceptibility, ISO PMID:19030725
- Cd274 (CD274 molecule): ISO PMID:21509782
- RT1-CE16 (RT1 class I, locus CE16): susceptibility, ISO PMID:19030725
- Pdcd1 (programmed cell death 1): treatment, ISO PMID:27865385
- Irak3 (interleukin-1 receptor-associated kinase 3): ISO PMID:19535630
- Vdr (vitamin D receptor): susceptibility, ISO PMID:18712587; ISO PMID:31255688
- Spp1 (secreted phosphoprotein 1): ISO PMID:15863395
- Ciita (class II, major histocompatibility complex, transactivator): susceptibility, ISO PMID:12828554
- Ereg (epiregulin): susceptibility, ISO PMID:22170233
- Hp (haptoglobin): ISO from CTD PMID:16597321
- Rora (RAR-related orphan receptor A): ISO PMID:26407584
- Rorc (RAR-related orphan receptor C): ISO PMID:26407584
- Il1b (interleukin 1 beta): ISO PMID:17284226
- Kir3dl1 (killer cell immunoglobulin like receptor, three Ig domains and long cytoplasmic tail 1): susceptibility, ISO PMID:23073291
- Ifng (interferon gamma): ISO from ClinVar; ISO from OMIM
- Cbs (cystathionine beta synthase): ISO PMID:31992699 | severity, ISO PMID:31992699

Shown not to apply (1):
- Btnl2 : no association, ISO PMID:17347014

Further genes annotated to more specific terms (87):
Abcb1a, Ada, Adipoq, Akt1, Alox5, Asap1, Atf3, Batf2, C3, Ccl19, Ccl2, Ccl22, Ccl5, Ccr2, Ccr5, Cd14, Cd163, Cd1d1, Cd36, Cd40lg, Clec4m, Crp, Cxcl10, Cxcl2, Cxcl6,
Cyp27b1, Ddit3, Dusp14, Egfr, Fcgr1a, Foxp3, Gbe1, Gbp5, Gpa33, Gstm1, Gstt1, Gzma, Havcr2, Ido1, Ifngr2, Il10, Il13, Il17a, Il17f, Il18, Il1a, Il1rl1, Il1rn, Il23a, Il23r,
Il27ra, Il4, Il4r, Il6, Il6r, Irak1, Irf1, Itih4, Jun, Kit, Lcn2, Lta, Marco, Mbl2, Mif, Mir30a, Mmp3, Mmp7, Mmp8, Mmp9, Nat2, Nfkbia, Nod2, Nos2, Pdcd1lg2,
Plaur, Ptgdr2, Ptpn22, RT1-Hb-ps1, Sftpa1, Tap1, Tap2, Tlr10, Tlr8, Tlr9, Tnc, Trem1

Identifier: DOID:399
Synonyms: Bcg infection, tuberculoid, antibiotic-responsive; Koch's disease; Koch disease; Kochs Disease; mycobacterium tuberculosis; tuberculoses
Parent terms: is a primary bacterial infectious disease; is a Mycobacterium Infections; is a Disease Susceptibility
Child terms with annotated genes: extrapulmonary tuberculosis (18); infantile onset multisystem autoimmune disease 4 (1); ocular tuberculosis (1); pulmonary tuberculosis (106); multidrug-resistant tuberculosis (3); Bovine Tuberculosis (2); Latent Tuberculosis (5)
